Organism: Homo sapiens
Source: miEAA, NPInter mature

microRNAs (30):
hsa-miR-648, hsa-miR-204-5p, hsa-miR-411-3p, hsa-miR-1182, hsa-miR-380-3p, hsa-miR-19a-3p, hsa-miR-4288, hsa-miR-211-5p, hsa-miR-544a, hsa-miR-339-5p, hsa-miR-4287, hsa-miR-193a-3p, hsa-miR-581, hsa-miR-551b-3p, hsa-miR-624-3p, hsa-miR-3171, hsa-miR-548q, hsa-miR-147a, hsa-miR-19b-1-5p, hsa-miR-632, hsa-miR-592, hsa-miR-15b-3p, hsa-miR-3152-3p, hsa-miR-4298, hsa-miR-3121-3p,
hsa-miR-376a-5p, hsa-miR-379-3p, hsa-miR-96-3p, hsa-miR-346, hsa-miR-497-3p

microRNA set: ZNRF3
